Organism: Homo sapiens
Source: ChEA3 tissue library, hematopoietic
Content: genes co-expressed with the factor in samples of this tissue

Co-expressed genes (300):
CD248, CCN4, COL3A1, CXCL6, SCARA3, PCDHGC5, SYT7, NBL1, ADAMTSL1, LTBP2, CCDC80, COL1A2, THY1, ISLR, ABI3BP, FBN1, BGN, RPS6KA2, MRGPRF, LOXL4, MXRA5, SEMA3C, COL1A1, CEMIP, CAV1,
PRG4, SGCD, TBX15, BDKRB2, IGFBP3, ADORA1, WNT5B, HOXC10, FSTL1, PCDHGA12, FN1, CCKAR, VEGFC, HSPB6, LAMA2, NXPH4, LOXL2, GPC1, SPARC, COL5A1, DPT, GNG12, SPOCK1, COL6A1, CLMP,
COXFA4L2, CDH11, ERRFI1, COL5A2, CCN1, MRC2, FKBP10, KCNK2, TMEM171, SERPINE2, COPZ2, CAVIN1, SERPINH1, ADAM12, PDGFRA, ADAMTS12, CLEC3B, LPAR1, FAP, IGFBP6, LOX, ITGBL1, LRRC15, EFEMP1, PLAU,
RCN3, CLIC4, PCOLCE, ITGB5, SLC1A1, EFEMP2, CRLF1, PLPP3, CRABP2, MYOF, SPATA18, COL5A3, NTN4, MOXD1, ADAMTS1, CSPG4, GLIS2, COL22A1, PCOLCE2, CLDN11, TIMP2, GPX8, KCNMA1, EPB41L1, DDR2,
PPIC, VASN, TPM2, MYO1B, ADAMTS5, POSTN, LUM, TIMP3, TRAM2, HTRA1, PCDHGA4, FNDC4, PTGFR, NTM, AHNAK2, PENK, PCDH18, COL12A1, EXT1, LAMC1, ADIRF, HSPB8, RGMB, SERPINE1, TMEM47,
ARMCX2, PRSS23, GLT8D2, PRRX1, PCDHGB5, PAPPA2, ITGB1, HSPG2, LTBP1, AC115115.4, MEDAG, NT5E, ANPEP, CCDC89, HEG1, PLOD2, MFAP5, LOXL1, LRP1, MXRA8, CERCAM, PDGFRB, B3GNT9, TMEM119, ALDH1L2,
RBPJP5, THBS2, WWTR1, C1R, IL1R1, SIX1, PAMR1, COMP, RP11-231C18.3, AP000322.53, CH507-396I9.3, TNC, PLOD1, C1S, EHD2, CHPF, SIX2, SCUBE3, LURAP1L, GREM1, GAS6, RAPH1, OSMR, LAMB2, IL26,
AMOTL2, SFRP4, SNX7, SGCB, ITGA7, GFPT2, ALPL, PARVA, NIBAN2, KIRREL1, CD151, GALNT5, COL16A1, HRCT1, CDH13, MEIS3P1, PALLD, SSC5D, XG, TSPAN4, MFGE8, JCAD, ZCCHC24, RBP4, HOXD8,
SEMA7A, TGFBR2, PCDHGC3, H1-9P, LRIG3, FBXL7, HSPB7, KRTAP2-3, TIMP1, CALU, SEPTIN10, HMCN1, ENPP1, ITGAV, OSR1, TWIST2, ZBTB47, PLAT, DPP4, SULF1, MXRA7, CALD1, WNT5A, KRT34, SH3PXD2B,
DCN, FOXD1, TGFBI, PPP1R3C, RBPJP7, CCN2, NNMT, KRT33B, AC008522.1, KDELR2, PEA15, ADAMTS15, ROBO1, GPC6, LHFPL6, PXDN, MMP2, OLFML3, EPS8, SLC2A12, CNOT12, CA12, AC009237.17, AC009238.7, IRX2-DT,
COL6A2, KRTAP1-5, CTD-2233C11.3, GLI3, CRYAB, FLG, FAT1, LMO7, IFNWP19, ANTXR1, PPL, RCN1, WLS, ANGPTL2, MMP14, DIP2C, LAMA4, PLXNA1, RP11-834C11.12, PFN2, KITLG, ASS1, FIBIN, PDLIM4, ANXA2,
TNXB, CYB5R3, ITGA11, TBX18, RARG, SEMA3F, TRNP1, DOK5, ONECUT1, AFAP1, PAPSS2, P3H3, BNC2, RAB23, PABPC5, FST, CNN2P4, GLIS1, FLNC, CD276, IGFBP5, PAM, CTHRC1, GPER1, CAVIN3

Transcription factor: MEOX2 (mesenchyme homeobox 2)
